Organism: Homo sapiens
Source: Gene Ontology annotations
Aspect: biological process
Evidence codes: IEA electronic annotation; ISS sequence or structural similarity

Genes annotated directly (1):
- PARK7 (Parkinsonism associated deglycase): involved in, ISS; IEA

Further genes annotated to more specific terms (4):
BTK CCR7 HLA-E ZP3

GO term: positive regulation of acute inflammatory response to antigenic stimulus
Any process that activates or increases the frequency, rate, or extent of an acute inflammatory response to an antigenic stimulus.
Identifier: GO:0002866
Synonyms: up regulation of acute inflammatory response to antigenic stimulus; up-regulation of acute inflammatory response to antigenic stimulus; upregulation of acute inflammatory response to antigenic stimulus
Parent terms: is a positive regulation of acute inflammatory response; is a positive regulation of inflammatory response to antigenic stimulus; is a regulation of acute inflammatory response to antigenic stimulus
Regulates: positively regulates acute inflammatory response to antigenic stimulus
Child terms with annotated genes: positive regulation of hypersensitivity (4)
